# Glycolysis WP96

Organism: Caenorhabditis elegans
Source: WormEnrichr library WikiPathways 2018
Set type: genes taking part in a curated pathway

Genes (20):
pyc-1 pgk-1 pyk-2 hxk-3 pfkb-1.1 pfk-1.2 gpi-1 aldo-1 F47B8.10 fbp-1 pyk-1 pck-3 pck-1 tpi-1 ipgm-1 hxk-2 enol-1 aldo-2 hxk-1 pck-2
